Compound: OXAPROZIN
Species: Homo sapiens
Database: DGIdb

Targets (4):
- PTGS1 (prostaglandin-endoperoxide synthase 1): inhibitor; ChEMBL, GuideToPharmacology
- EPHX2 (epoxide hydrolase 2): inhibitor; GuideToPharmacology
- COX8A (cytochrome c oxidase subunit 8A): TTD
- PTGS2 (prostaglandin-endoperoxide synthase 2): inhibitor; ChEMBL, GuideToPharmacology, TEND, TdgClinicalTrial
